RP11-690G19.3
Homo sapiens, miEAA, NPInter mature

microRNAs (42):
- hsa-miR-6835-3p
- hsa-miR-296-3p
- hsa-miR-3666
- hsa-miR-301a-3p
- hsa-miR-372-3p
- hsa-miR-4735-5p
- hsa-miR-4644
- hsa-miR-224-5p
- hsa-miR-454-3p
- hsa-miR-16-1-3p
- hsa-miR-493-5p
- hsa-miR-130b-3p
- hsa-miR-20b-3p
- hsa-miR-4306
- hsa-miR-18a-3p
- hsa-miR-15b-5p
- hsa-miR-582-3p
- hsa-miR-301b-3p
- hsa-miR-302a-3p
- hsa-miR-494-3p
- hsa-miR-497-3p
- hsa-miR-520b-3p
- hsa-miR-455-3p
- hsa-miR-130a-3p
- hsa-miR-18b-5p
- hsa-miR-302e
- hsa-miR-373-3p
- hsa-miR-9-5p
- hsa-miR-424-5p
- hsa-miR-520d-5p
- hsa-miR-503-3p
- hsa-miR-520c-3p
- hsa-miR-520e-3p
- hsa-miR-302d-3p
- hsa-miR-490-3p
- hsa-miR-185-3p
- hsa-miR-302b-3p
- hsa-miR-520a-5p
- hsa-miR-195-3p
- hsa-miR-103a-2-5p
- hsa-miR-4295
- hsa-miR-10b-3p
